Organism: Gallus gallus
Source: Gene Ontology annotations
Aspect: biological process
Evidence codes: IEA electronic annotation

Genes annotated directly (2):
- HES1 (hes family bHLH transcription factor 1): involved in, IEA
- LGR4 (leucine rich repeat containing G protein-coupled receptor 4): involved in, IEA

Further genes annotated to more specific terms (1):
PKD1

GO term: metanephric nephron tubule morphogenesis
The process in which the anatomical structures of a metanephric nephron tubule are generated and organized. A metanephric nephron tubule is an epithelial tube that is part of the metanephric nephron, the functional part of the metanephros.
Identifier: GO:0072282
Parent terms: is a nephron tubule morphogenesis; is a metanephric tubule morphogenesis; part of metanephric nephron tubule development; part of metanephric nephron morphogenesis
Child terms with annotated genes: metanephric distal tubule morphogenesis (1)
